# hydrogen peroxide catabolic process

Organism: Nakaseomyces glabratus CBS 138
Source: Gene Ontology annotations
Aspect: biological process
Evidence codes: IEA electronic annotation

The chemical reactions and pathways resulting in the breakdown of hydrogen peroxide (H2O2).

Genes annotated directly: acts upstream of or within, IEA (4):
- CTA1 (catalase A)
- GPX2 (glutathione peroxidase GPX2)
- TRX2 (thioredoxin TRX2)
- TSA1 (thioredoxin peroxidase TSA1)

Identifier: GO:0042744
Synonyms: H2O2 catabolic process; hydrogen peroxide breakdown; hydrogen peroxide catabolism; hydrogen peroxide degradation
Parent terms: is a catabolic process; is a hydrogen peroxide metabolic process
